# RTN4RL2

Organism: Homo sapiens
Source: Harmonizome dataset Pathway Commons Protein-Protein Interactions
Set type: interacting protein
Association: protein-protein associations from low-throughput or high-throughput protein-protein interaction data
Measurement: association by data aggregation

reticulon 4 receptor-like 2.  (NCBI Entrez Gene Database, 349667)

Genes (49):
ABCG2, ALDH18A1, ALPP, CBX1, CPM, CSNK1A1, CSNK1A1L, DSG2, FLOT1, FLOT2, FOLR1, FYN, GNAI1, GNAI2, GNAI3, GNAS, GNB1, GNB2, GNB4, GNG12, GPRC5A, HNRNPA1, HNRNPA1L2, HNRNPCL1, HNRNPH1,
HNRNPU, LGALS1, LGALS3BP, LYN, LYPD3, MISP, NEXN, NUDCD2, PACSIN3, PKM, PPP1R12A, RBMX, RCN1, RCN2, RPA2, RPL17, RRAS2, SACK1B, SACK1H, SPECC1, STOM, SVIL, TMOD3, TRIM69

Link: http://www.ncbi.nlm.nih.gov/gene/349667
